Organism: Gallus gallus
Source: Gene Ontology annotations
Aspect: biological process
Evidence codes: IEA electronic annotation

Genes annotated directly (1):
- KCNE1 (potassium voltage-gated channel subfamily E regulatory subunit 1): involved in, IEA

GO term: vestibular nucleus development
The process whose specific outcome is the progression of the vestibular nucleus over time, from its formation to the mature structure.
Identifier: GO:0021750
Parent terms: is a neural nucleus development; part of pons development; part of medulla oblongata development
